arrhythmias, cardiac; death, sudden, cardiac;
Homo sapiens, Harmonizome dataset GAD Gene-Disease Associations

disease cluster belonging to disease group cardiovascular (Genetic Association Database)

Set type: disease
Association: gene-disease associations curated from genetic association studies
Measurement: genetic association by data aggregation from genome-wide association and other genetic association studies

Genes (12):
GINS3, KCNE1, KCNH2, KCNQ1, LIG3, LITAF, NDRG4, NOS1AP, PLN, RFFL, RNF207, SCN5A
